Organism: Homo sapiens
Source: Enrichr library DisGeNET
Set type: genes associated with a disease
Resource: https://www.disgenet.org

Genes (18):
CAV3, CD36, CMAS, TLR4, HGSNAT, PRKAG2, SGSH, CALR3, GNS, CIDEC, MYLK2, MYBPC3, NOXO1, MYL2, MYH6, MYH7, NAGLU, NLRC4

Gene list: Asymmetric Septal Hypertrophy
